GO term: unfolded protein holdase activity
Species: Sus scrofa
Database: Gene Ontology annotations
Description: A protein carrier activity that binds to a protein in an unfolded state and escorts it to an acceptor molecule or to a specific location. The unfolded protein carrier prevents aggregation of the target protein while its being delivers to its final destination.
Identifier: GO:0140309
Synonyms: holdase; holdase-carrier chaperone; unfolded protein carrier activity
Parent terms: is a protein carrier activity
Aspect: molecular function
Evidence codes: IEA electronic annotation

Genes annotated directly: enables, IEA (5):
- PFDN2 (prefoldin subunit 2)
- AIP (aryl hydrocarbon receptor interacting protein)
- LOC102159422 (mitochondrial import inner membrane translocase subunit Tim10)
- DNAJB11 (DnaJ heat shock protein family (Hsp40) member B11)
- PFDN1 (prefoldin subunit 1)
